GO term: germ plasm protein localization
Species: Drosophila melanogaster
Database: Gene Ontology annotations
Description: Any process in which a protein is transported to, or maintained in, the germ plasm.
Identifier: GO:0007318
Synonyms: establishment and maintenance of germ plasm protein localization; germ plasm protein localisation
Parent terms: is a intracellular protein localization; part of germ plasm assembly
Aspect: biological process
Evidence codes: IMP mutant phenotype; TAS traceable author statement

Genes annotated directly (11):
- armi (armitage): involved in, IMP PMID:17199040
- aub (aubergine): involved in, IMP PMID:17199040
- btz (barentsz): involved in, IMP PMID:11481346
- csul (capsuleen): involved in, IMP PMID:17164419
- dlg1 (discs large 1): involved in, IMP PMID:19948068
- Moe (Moesin): involved in, TAS PMID:15183186
- mon2 (monensin sensitivity 2): involved in, IMP PMID:21610029
- osk (oskar): involved in, TAS PMID:8804312
- par-1 (par-1): involved in, IMP PMID:10830165
- scrib (scribble): involved in, IMP PMID:19948068
- stau (staufen): involved in, IMP PMID:16905128
